Disease: autosomal recessive progressive external ophthalmoplegia with mitochondrial DNA deletions 3
Species: Rattus norvegicus
Database: Alliance of Genome Resources disease annotations
Description: A chronic progressive external ophthalmoplegia that has material basis in homozygous or compound heterozygous mutation in TK2 on chromosome 16q21.
Identifier: DOID:0111523
Synonyms: PEOB3; progressive external ophthalmoplegia, autosomal recessive 3
Parent terms: is a Progressive External Ophthalmoplegia with Mitochondrial DNA Deletions, Autosomal Recessive
Evidence codes: IEA electronic annotation

Associated genes (1):
- Tk2 (thymidine kinase 2): implicated via orthology, IEA based on TK2 (Hsa)
